TMEM184B (Homo sapiens): relations recorded in MSigDB transcription factor motif sets

TMEM184B has its expression controlled by GTF2A1; GTF2A2; NRF1; SP1; ZEB1.